Anarhichas minor: curated Gene Ontology annotations
Source: UniProt-GOA
Evidence codes: ISS sequence or structural similarity

hemoglobin complex (cellular component, GO:0005833)
- hba2 (Hemoglobin subunit alpha-2): part of, ISS PMID:15340169

oxygen transport (biological process, GO:0015671)
- hba2: involved in, ISS PMID:15340169

oxygen carrier activity (molecular function, GO:0005344)
- hba2: enables, ISS PMID:15340169
